Organism: Homo sapiens
Source: Harmonizome dataset HMDB Metabolites of Enzymes
Set type: metabolite
Association: protein-metabolite associations by manual literature curation
Measurement: association by literature curation

Genes (34):
APOA1, LIPG, CPT2, CES1, MOGAT1, CPT1A, PNLIP, LIPE, PLB1, PNPLA4, MGLL, CPT1B, APOA4, PNLIPRP1, MTTP, P4HB, CD36, LIPC, APOC3, PNLIPRP2, CETP, MOGAT3, APOA5, APOE, PNPLA3,
SLC27A1, LIPA, DGAT1, LIPF, CEL, APOB, MOGAT2, DGAT2, LPL

Set: TG(20:3n6/14:1(9Z)/20:5(5Z,8Z,11Z,14Z,17Z))
Link: http://www.hmdb.ca/metabolites/HMDB53745
